Disease: Myelodysplastic neoplasm with low blasts
Species: Homo sapiens
Database: Orphanet rare diseases and associated genes
Description: Refractory cytopenias with unilineage dysplasia (RCUD) is a frequent low-risk subtype of myelodysplastic syndrome (MDS) characterized by refractory cytopenias associated with dysplasia limited to one cell lineage.
Identifier: ORPHA:98826
Parent terms: is a Refractory cytopenia with multilineage dysplasia

Associated genes (1):
- TET2 (tet methylcytosine dioxygenase 2): disease-causing somatic mutation(s), PMID:19483684 PMID:19557078
